Relations of Homo sapiens CBX1 in curated interaction databases, through Pathway Commons

CBX1 interacts with ABI3BP (IntAct/BioGRID) [PMID 21988832]; ACP2 (IntAct) [PMID 21888893]; ACTL6A (BioGRID) [PMID 35271311]; ADNP (IntAct/BioGRID) [PMID 20850016, 21888893, 24981860, 26496610, 27705803, 35271311]; ADNP2 (IntAct/BioGRID) [PMID 21888893, 24981860, 26496610, 27705803, 33961781, 35271311]; AFG2A (IntAct/BioGRID) [PMID 26496610]; AGK (BioGRID) [PMID 35271311]; AGL (IntAct) [PMID 21888893]; AHCTF1 (BioGRID) [PMID 36129980]; AHDC1 (IntAct/BioGRID) [PMID 20850016, 24981860, 26496610, 27705803, 35271311]; ALDH18A1 (IntAct/BioGRID) [PMID 20360068]; ALPP (IntAct/BioGRID) [PMID 20360068]; APP (IntAct) [PMID 32814053]; AR (BioGRID) [PMID 34585037]; ARG1 (IntAct/BioGRID) [PMID 27705803]; ARHGEF25 (IntAct/BioGRID) [PMID 32203420]; ARL5A (BioGRID/HPRD) [PMID 12414990]; ATF7IP (BioGRID) [PMID 35271311]; ATP6V0D1 (IntAct/BioGRID) [PMID 26496610]; ATRX (IntAct/BioGRID) [PMID 26496610, 35271311]; ATXN7L2 (BioGRID) [PMID 32296183]; BAG1 (BioGRID) [PMID 34428256]; BAHD1 (IntAct/BioGRID) [PMID 32296183]; BANF1 (IntAct/BioGRID) [PMID 19759913, 26496610]; BAP1 (IntAct/BioGRID) [PMID 19615732].
CBX1 interacts with BARD1 (IntAct/BioGRID) [PMID 21888893, 25634209]; BAZ1B (IntAct/BioGRID) [PMID 26496610]; BBX (IntAct/BioGRID) [PMID 26496610]; BRCA1 (BioGRID) [PMID 25634209]; BRD1 (IntAct/BioGRID) [PMID 26496610]; BRD2 (BioGRID) [PMID 31753913]; BRD3 (BioGRID) [PMID 30554943]; BRD4 (BioGRID) [PMID 30554943]; BRIX1 (IntAct/BioGRID) [PMID 26496610]; BRWD1 (IntAct/BioGRID) [PMID 26496610]; C18orf21 (IntAct/BioGRID) [PMID 26496610]; C2orf69 (IntAct) [PMID 21888893]; CANX (BioGRID) [PMID 35271311]; CBX2 (IntAct/BioGRID) [PMID 26496610]; CBX3 (IntAct/BioGRID) [PMID 11336697, 17314413, 21888893, 24981860, 26496610, 27705803 and 3 more]; CBX5 (IntAct/BioGRID/HPRD) [PMID 11336697, 17158748, 17314413, 20562864, 21888893, 24981860 and 3 more]; CCDC148 (IntAct) [PMID 21888893]; CCDC71 (BioGRID) [PMID 34780483]; CCDC71L (IntAct/BioGRID) [PMID 26496610, 27705803]; CCT3 (IntAct/BioGRID) [PMID 27705803]; CDCA8 (BioGRID) [PMID 36129980]; CDYL (IntAct/BioGRID) [PMID 16415788, 26496610, 35271311]; CENPB (IntAct/BioGRID) [PMID 26496610]; CENPV (IntAct/BioGRID) [PMID 26496610]; CHAF1A (IntAct/BioGRID/HPRD) [PMID 10549285, 21888893, 24981860, 26496610, 27705803, 35271311].
CBX1 interacts with CHAF1B (IntAct/BioGRID) [PMID 21888893, 24981860, 26496610, 27705803, 35271311]; CHAMP1 (IntAct/BioGRID) [PMID 20850016, 21888893, 24981860, 26496610, 27705803, 35271311]; CHD1 (IntAct/BioGRID) [PMID 26496610]; CHD1L (BioGRID) [PMID 19661379]; CHD3 (IntAct/BioGRID) [PMID 21888893, 28977666]; CHD4 (IntAct/BioGRID) [PMID 20850016, 21888893, 24981860, 26496610, 27705803, 28977666 and 2 more]; CHMP4B (BioGRID) [PMID 35271311]; CHRNA4 (IntAct) [PMID 32814053]; CIT (BioGRID) [PMID 31586073]; CSNK1A1 (IntAct/BioGRID) [PMID 20360068]; CSNK1A1L (IntAct/BioGRID) [PMID 20360068]; CSNK2A1 (BioGRID) [PMID 34214177]; CTBP1 (IntAct) [PMID 31041561]; CUL3 (BioGRID) [PMID 35563538]; CUL4A (IntAct/BioGRID) [PMID 26496610, 30945288]; CUL4B (BioGRID) [PMID 24292684]; CUL7 (BioGRID) [PMID 24711643]; DAXX (IntAct/BioGRID) [PMID 26496610]; DDX21 (HPRD) [PMID 17158748]; DDX24 (IntAct/BioGRID) [PMID 26496610]; DEK (HPRD) [PMID 17158748]; DNAJC6 (IntAct/BioGRID) [PMID 26496610]; DNM2 (IntAct) [PMID 32814053]; DNMT1 (BioGRID/HPRD) [PMID 12711675]; DNMT3A (BioGRID) [PMID 12711675].
CBX1 interacts with DNMT3B (BIND/BioGRID/HPRD) [PMID 12867029, 15120635, 20923784]; DOT1L (IntAct/BioGRID) [PMID 26496610]; DSG2 (IntAct/BioGRID) [PMID 20360068]; DSN1 (IntAct/BioGRID) [PMID 24981860, 27705803, 35271311]; DTNA (IntAct) [PMID 21888893]; DUSP8 (BioGRID) [PMID 27432908]; DYNLL1 (IntAct/BioGRID) [PMID 27705803]; E2F4 (BioGRID) [PMID 35253629]; E2F6 (IntAct/BioGRID) [PMID 24981860, 27705803]; ECH1 (BioGRID) [PMID 35271311]; EHMT1 (IntAct/BioGRID) [PMID 24981860, 26496610, 27705803, 35271311]; EHMT2 (IntAct/BioGRID) [PMID 15200951, 17962312, 19706462, 24981860, 26496610, 27705803 and 1 more]; EIF5B (IntAct) [PMID 21888893]; EMSY (IntAct/DIP/BioGRID) [PMID 14651845, 15947784, 16615912]; EP300 (BioGRID) [PMID 30110629]; EPB41L2 (BioGRID) [PMID 35831314]; ESR1 (IntAct/BioGRID) [PMID 31527615]; EXOC5 (BioGRID) [PMID 35271311]; EZH2 (IntAct/BioGRID) [PMID 26496610, 36517590]; FAM83B (IntAct/BioGRID) [PMID 20360068]; FAM83H (IntAct/BioGRID) [PMID 20360068]; FANCD2 (BioGRID) [PMID 31180492]; FAT1 (IntAct) [PMID 21888893]; FBXO2 (BioGRID) [PMID 35831314]; FGD1 (IntAct/BioGRID) [PMID 32203420].
CBX1 interacts with FLOT1 (IntAct/BioGRID) [PMID 20360068]; FLOT2 (IntAct/BioGRID) [PMID 20360068]; FMN1 (IntAct) [PMID 21888893]; FOLR1 (IntAct/BioGRID) [PMID 20360068]; FYN (IntAct) [PMID 32814053]; G3BP1 (BioGRID) [PMID 26777405]; GLRX3 (BioGRID) [PMID 35271311]; GMIP (IntAct/BioGRID) [PMID 32203420]; GNAI1 (IntAct/BioGRID) [PMID 20360068]; GNAI2 (IntAct/BioGRID) [PMID 20360068]; GNAI3 (IntAct/BioGRID) [PMID 20360068]; GNAS (IntAct/BioGRID) [PMID 20360068]; GNB2 (IntAct/BioGRID) [PMID 20360068]; GNG12 (IntAct/BioGRID) [PMID 20360068]; GPC1 (IntAct/BioGRID) [PMID 26496610]; GTF2IRD1 (IntAct/BioGRID) [PMID 26275350]; GTF3C1 (BioGRID) [PMID 35271311]; GTF3C3 (BioGRID) [PMID 35271311]; GTF3C4 (BioGRID) [PMID 35271311]; GTF3C5 (IntAct/BioGRID) [PMID 26496610]; H1-1 (HPRD) [PMID 17158748]; H1-2 (HPRD) [PMID 17158748]; H1-4 (HPRD) [PMID 16127177]; H2AB1 (BioGRID) [PMID 21888893]; H2AC11 (BioGRID) [PMID 24981860].
CBX1 interacts with H2AC13 (BioGRID) [PMID 24981860]; H2AC15 (BioGRID) [PMID 24981860]; H2AC16 (BioGRID) [PMID 24981860]; H2AC17 (BioGRID) [PMID 24981860]; H2AC4 (IntAct/BioGRID) [PMID 21888893, 27248496]; H2AC7 (IntAct) [PMID 21888893]; H2AC8 (IntAct/BioGRID) [PMID 21888893, 27248496]; H2AX (HPRD) [PMID 17158748]; H2AZ1 (BioGRID) [PMID 35271311]; H2AZ2 (IntAct/BioGRID) [PMID 21888893, 26496610]; H2BC10 (IntAct/BioGRID/HPRD) [PMID 17158748, 21888893, 34079125]; H2BC11 (IntAct/BioGRID) [PMID 24981860]; H2BC21 (BioGRID) [PMID 35271311]; H2BC3 (IntAct) [PMID 21888893]; H2BC4 (IntAct/BioGRID/HPRD) [PMID 17158748, 21888893, 34079125]; H2BC6 (IntAct/BioGRID/HPRD) [PMID 17158748, 21888893, 34079125]; H2BC7 (IntAct/BioGRID/HPRD) [PMID 17158748, 21888893, 34079125]; H2BC8 (IntAct/BioGRID/HPRD) [PMID 17158748, 21888893, 34079125]; H3-3A (IntAct/BioGRID/HPRD) [PMID 17158748, 17403666, 27705803, 36089195]; H3-3B (IntAct/BioGRID/HPRD) [PMID 17158748, 17403666, 27705803, 36089195]; H3-4 (IntAct/BioGRID) [PMID 20850016, 21047797, 21888893, 22606318]; H3C1 (IntAct/BioGRID/HPRD) [PMID 11242053, 11882902, 15100215, 15136563, 15960974, 16415788 and 5 more]; H3C10 (IntAct/BioGRID/HPRD) [PMID 11242053, 11882902, 15100215, 15136563, 15960974, 16415788 and 5 more]; H3C11 (IntAct/BioGRID/HPRD) [PMID 11242053, 11882902, 15100215, 15136563, 15960974, 16415788 and 5 more]; H3C12 (IntAct/BioGRID/HPRD) [PMID 11242053, 11882902, 15100215, 15136563, 15960974, 16415788 and 5 more].
CBX1 interacts with H3C2 (IntAct/BioGRID/HPRD) [PMID 11242053, 11882902, 15100215, 15136563, 15960974, 16415788 and 5 more]; H3C3 (IntAct/BioGRID/HPRD) [PMID 11242053, 11882902, 15100215, 15136563, 15960974, 16415788 and 5 more]; H3C4 (IntAct/BioGRID/HPRD) [PMID 11242053, 11882902, 15100215, 15136563, 15960974, 16415788 and 5 more]; H3C6 (IntAct/BioGRID/HPRD) [PMID 11242053, 11882902, 15100215, 15136563, 15960974, 16415788 and 5 more]; H3C7 (IntAct/BioGRID/HPRD) [PMID 11242053, 11882902, 15100215, 15136563, 15960974, 16415788 and 5 more]; H3C8 (IntAct/BioGRID/HPRD) [PMID 11242053, 11882902, 15100215, 15136563, 15960974, 16415788 and 5 more]; H4C1 (IntAct/BioGRID) [PMID 21888893, 24981860, 27248496]; H4C11 (IntAct/BioGRID) [PMID 21888893, 24981860, 27248496]; H4C12 (IntAct/BioGRID) [PMID 21888893, 24981860, 27248496]; H4C13 (IntAct/BioGRID) [PMID 21888893, 24981860, 27248496]; H4C14 (IntAct/BioGRID) [PMID 21888893, 24981860, 27248496]; H4C15 (IntAct/BioGRID) [PMID 21888893, 24981860, 27248496]; H4C16 (IntAct/BioGRID) [PMID 21888893, 24981860, 27248496]; H4C2 (IntAct/BioGRID) [PMID 21888893, 24981860, 27248496]; H4C3 (IntAct/BioGRID) [PMID 21888893, 24981860, 27248496]; H4C4 (IntAct/BioGRID) [PMID 21888893, 24981860, 27248496]; H4C5 (IntAct/BioGRID) [PMID 21888893, 24981860, 27248496]; H4C6 (IntAct/BioGRID) [PMID 21888893, 24981860, 27248496]; H4C8 (IntAct/BioGRID) [PMID 21888893, 24981860, 27248496]; H4C9 (IntAct/BioGRID) [PMID 21888893, 24981860, 27248496]; HADHA (IntAct/BioGRID) [PMID 26496610]; HCFC1 (BioGRID) [PMID 35271311]; HDAC1 (BioGRID/HPRD) [PMID 12242305, 17158748]; HDAC2 (IntAct/BioGRID) [PMID 26496610, 27705803]; HDAC4 (BioGRID) [PMID 12242305].
CBX1 interacts with HDAC5 (BioGRID) [PMID 12242305]; HDGFL2 (IntAct/BioGRID) [PMID 26496610, 26721387]; HECW2 (BioGRID) [PMID 30208514]; HLA-A (IntAct) [PMID 34591642]; HMGA1 (BioGRID) [PMID 35271311]; HMGN5 (BioGRID) [PMID 35271311]; HNRNPA1 (IntAct) [PMID 20360068]; HNRNPA1L2 (IntAct/BioGRID) [PMID 20360068]; HNRNPH1 (IntAct/BioGRID) [PMID 20360068, 26760575]; HNRNPH3 (BioGRID) [PMID 35271311]; HNRNPK (BioGRID) [PMID 35271311]; HNRNPU (BioGRID) [PMID 35831314]; HP1BP3 (BioGRID) [PMID 36517590]; HSPA6 (HPRD) [PMID 17158748]; HSPB1 (IntAct/BioGRID) [PMID 25277244]; HTT (IntAct) [PMID 32814053]; IFI16 (BioGRID) [PMID 25693804]; INCENP (IntAct/BioGRID) [PMID 21346195, 26496610]; INTS1 (IntAct) [PMID 21888893]; IPO9 (BioGRID) [PMID 35271311]; IWS1 (IntAct/BioGRID) [PMID 26496610]; JADE1 (IntAct/BioGRID) [PMID 26496610]; JADE2 (IntAct/BioGRID) [PMID 26496610]; JADE3 (IntAct/BioGRID) [PMID 26496610]; JMJD1C (BioGRID) [PMID 35271311].
CBX1 interacts with KAT7 (IntAct/BioGRID) [PMID 26496610]; KDM1A (IntAct/BioGRID) [PMID 26496610, 35271311]; KDM1B (BioGRID) [PMID 35271311]; KDM2A (IntAct/BioGRID) [PMID 26496610, 35271311]; KDM3A (BioGRID) [PMID 35271311]; KDM3B (BioGRID) [PMID 35271311]; KDM6B (IntAct/BioGRID) [PMID 26496610]; KIF14 (BioGRID) [PMID 31586073]; KLF11 (BioGRID) [PMID 22318730]; KMT2A (IntAct/BioGRID) [PMID 26496610]; KMT5A (IntAct/BioGRID) [PMID 24981860]; KMT5B (BIND) [PMID 15750587]; KMT5C (IntAct/BioGRID) [PMID 15145825, 19486527]; KPNA2 (BioGRID) [PMID 35271311]; KPNA3 (IntAct/BioGRID) [PMID 21888893, 35271311]; KPNA4 (IntAct) [PMID 21888893]; KPNA6 (IntAct/BioGRID) [PMID 27705803]; L3MBTL2 (IntAct/BioGRID) [PMID 24981860, 26496610, 27705803]; LAS1L (IntAct/BioGRID) [PMID 26496610]; LBR (DIP/BioGRID) [PMID 8663349, 35271311]; LGALS3BP (IntAct/BioGRID) [PMID 20360068]; LIG3 (IntAct/BioGRID) [PMID 26496610]; LILRA3 (HPRD) [PMID 17158748]; LITAF (IntAct) [PMID 32814053]; LNX1 (IntAct/BioGRID) [PMID 32296183].
CBX1 interacts with LRIF1 (IntAct/BioGRID/HPRD) [PMID 16169070, 23542155, 24981860, 27705803]; LRWD1 (IntAct/BioGRID) [PMID 26496610]; MACROH2A1 (IntAct/BioGRID/HPRD) [PMID 17158748, 25417162, 28242625]; MAD2L2 (IntAct/BioGRID) [PMID 26496610, 27705803, 30154076]; MAP2K1 (IntAct/BioGRID) [PMID 31980649]; MAP4 (BioGRID) [PMID 35271311]; MAPRE1 (BioGRID) [PMID 35271311]; MAU2 (IntAct/BioGRID) [PMID 26496610, 35271311]; MAX (IntAct/BioGRID) [PMID 24981860, 27705803]; MDC1 (IntAct/BioGRID) [PMID 26496610]; MECP2 (BioGRID) [PMID 22615490]; MGA (IntAct/BioGRID) [PMID 24981860, 26496610, 27705803]; MIS12 (IntAct/BioGRID) [PMID 24981860, 27705803, 35271311]; MKI67 (BIND/IntAct/DIP/BioGRID) [PMID 11793364, 26496610]; MRPL48 (IntAct/BioGRID) [PMID 26496610]; MSH2 (BioGRID) [PMID 35271311]; MTA1 (IntAct/BioGRID) [PMID 26496610]; MTA2 (IntAct/BioGRID) [PMID 26496610]; MYC (BioGRID) [PMID 29467282, 30415952]; MYOD1 (BioGRID) [PMID 20195544]; NAA40 (BioGRID) [PMID 33916271]; NASP (BioGRID) [PMID 35271311]; NCBP3 (IntAct) [PMID 26382858]; NCL (IntAct/BioGRID) [PMID 26496610]; NDUFA5 (BioGRID) [PMID 35271311].
CBX1 interacts with NDUFB10 (BioGRID) [PMID 35271311]; NDUFV2 (BioGRID) [PMID 35271311]; NFATC2 (BioGRID) [PMID 27637333]; NINL (IntAct) [PMID 21888893]; NIPBL (IntAct/BioGRID) [PMID 26496610, 35271311]; NIPSNAP1 (IntAct/BioGRID) [PMID 26496610]; NLN (IntAct) [PMID 21888893]; NOLC1 (IntAct/BioGRID) [PMID 26496610]; NOP58 (IntAct/BioGRID) [PMID 26496610]; NR2C2 (BioGRID) [PMID 30463901]; NR2F6 (IntAct/BioGRID) [PMID 20195357]; NSD3 (IntAct/BioGRID) [PMID 26496610, 35271311]; NSL1 (IntAct/BioGRID) [PMID 20231385, 24981860, 27705803, 35271311]; NUCKS1 (BioGRID) [PMID 35271311]; NUMA1 (IntAct/BioGRID) [PMID 26496610]; NUPR1 (BioGRID) [PMID 32780723]; OBSL1 (BioGRID) [PMID 24711643]; ORC1 (IntAct/BioGRID) [PMID 26496610]; ORC4 (IntAct/BioGRID) [PMID 26496610]; PARP1 (BioGRID/HPRD) [PMID 17158748, 34079125, 35013556, 35271311]; PCGF1 (BioGRID) [PMID 36129980]; PCGF6 (IntAct/BioGRID) [PMID 24981860, 27705803, 28514442, 33961781, 36129980]; PCNA (BioGRID) [PMID 22617335]; PDCD11 (IntAct/BioGRID) [PMID 26496610]; PHC2 (IntAct/BioGRID) [PMID 26496610].
CBX1 interacts with PHF14 (BioGRID/HPRD) [PMID 17158748, 35271311]; PHIP (IntAct/BioGRID) [PMID 26496610]; PIM1 (BioGRID/HPRD) [PMID 12111331]; PLEKHA4 (BioGRID) [PMID 31091453]; PMF1 (IntAct/BioGRID) [PMID 24981860, 27705803, 35271311]; POGZ (IntAct/BioGRID) [PMID 20562864, 20850016, 21888893, 24981860, 26496610, 27705803 and 1 more]; PPP2R1A (BioGRID) [PMID 35271311]; PPP2R5C (BioGRID) [PMID 35271311]; PRC1 (BioGRID) [PMID 31586073]; PRDM6 (BioGRID) [PMID 16537907]; PRKACA (IntAct) [PMID 21888893]; PRKN (BioGRID) [PMID 24244333]; PRMT5 (HPRD) [PMID 17158748]; PROCR (HPRD) [PMID 14651845]; PRR12 (BioGRID) [PMID 35271311]; PRR14 (IntAct/BioGRID) [PMID 26496610, 27705803, 28514442, 33961781, 35271311]; PSIP1 (BioGRID) [PMID 35271311]; PSMC5 (BioGRID) [PMID 35271311]; PSMF1 (BioGRID) [PMID 35271311]; RAD23B (BioGRID) [PMID 35271311]; RAI1 (IntAct/BioGRID) [PMID 26496610]; RALY (BioGRID) [PMID 24981860]; RAN (HPRD) [PMID 17158748]; RB1 (BioGRID) [PMID 12711675, 36129980]; RBAK (BioGRID) [PMID 35271311].
CBX1 interacts with RBBP4 (IntAct/BioGRID) [PMID 24981860, 27705803, 35271311]; RBBP5 (IntAct/BioGRID) [PMID 26496610]; RBM45 (IntAct/BioGRID) [PMID 26496610]; RBMX (IntAct/BioGRID) [PMID 20360068]; RBPJ (BioGRID) [PMID 36129980]; RBX1 (IntAct/BioGRID) [PMID 26496610]; RCC1 (HPRD) [PMID 17158748]; RCN1 (IntAct/BioGRID) [PMID 20360068]; RCN2 (IntAct/BioGRID) [PMID 20360068]; RCOR1 (IntAct/BioGRID) [PMID 26496610, 35271311]; RCOR3 (IntAct/BioGRID) [PMID 26496610]; RECQL4 (BioGRID) [PMID 29229926]; RIF1 (IntAct) [PMID 16169070]; RING1 (IntAct/BioGRID) [PMID 24981860, 27705803]; RLF (IntAct/BioGRID) [PMID 26496610, 35271311]; RNF2 (IntAct/BioGRID) [PMID 24457600, 27705803]; RNF4 (BioGRID) [PMID 29180619]; RPA2 (IntAct/BioGRID) [PMID 20360068]; RPL10 (IntAct/BioGRID) [PMID 26496610]; RPL12 (IntAct/BioGRID/HPRD) [PMID 16169070]; RPL26L1 (BioGRID) [PMID 24981860]; RPL36 (BioGRID) [PMID 24981860]; RPS12 (IntAct/BioGRID) [PMID 26496610]; RPS14 (IntAct/BioGRID) [PMID 26496610]; RPS15A (IntAct/BioGRID) [PMID 26496610].
CBX1 interacts with RPS17 (IntAct/BioGRID) [PMID 26496610]; RPS19BP1 (IntAct/BioGRID) [PMID 24981860, 26496610]; RPS24 (IntAct/BioGRID) [PMID 26496610]; RPS3 (IntAct/BioGRID) [PMID 26496610]; RRP1B (IntAct/BioGRID) [PMID 26496610]; RSF1 (IntAct/BioGRID) [PMID 26496610, 35271311]; RTN4RL2 (IntAct/BioGRID) [PMID 20360068]; RYBP (IntAct/BioGRID) [PMID 27705803]; S100A9 (IntAct/BioGRID) [PMID 24981860]; SCAI (IntAct/BioGRID) [PMID 24981860, 26496610, 27705803]; SCGB2A1 (IntAct/BioGRID) [PMID 27705803]; SDC2 (IntAct/BioGRID) [PMID 26496610]; SENP3 (IntAct/BioGRID) [PMID 26496610]; SETDB1 (BioGRID) [PMID 35271311]; SGO1 (IntAct/DIP/BioGRID) [PMID 18716626, 21346195, 24981860]; SIRT7 (IntAct) [PMID 21888893]; SLC25A5 (BioGRID) [PMID 36129980]; SMARCA1 (BioGRID) [PMID 35271311]; SMARCA2 (BioGRID) [PMID 31753913, 36129980]; SMARCA4 (IntAct/BioGRID) [PMID 21888893, 35271311]; SMARCA5 (IntAct/BioGRID) [PMID 26496610]; SMARCB1 (IntAct) [PMID 30108113]; SMCHD1 (IntAct/BioGRID) [PMID 26496610]; SNX12 (BioGRID) [PMID 35271311]; SORL1 (IntAct) [PMID 32814053].
CBX1 interacts with SOX2 (BioGRID) [PMID 31077711]; SP100 (IntAct/DIP/BioGRID) [PMID 9636146, 32296183]; SP110 (BioGRID) [PMID 31753913]; SPRR1B (IntAct/BioGRID) [PMID 27705803]; SPRR2E (IntAct/BioGRID) [PMID 24981860]; SS18 (BioGRID) [PMID 35271311]; SSH1 (IntAct) [PMID 21888893]; SSX2 (BioGRID) [PMID 35271311]; SSX2B (BioGRID) [PMID 35271311]; ST13 (BioGRID) [PMID 35271311]; STAU1 (BioGRID) [PMID 36232890]; STOM (IntAct/BioGRID) [PMID 20360068]; SUMO1 (BioGRID) [PMID 35271311]; SUPT16H (IntAct/BioGRID) [PMID 26496610]; SUV39H1 (IntAct/BioGRID/HPRD) [PMID 10202156, 26496610, 27705803, 32296183, 33961781]; SUV39H2 (IntAct/BioGRID) [PMID 26186194, 28514442, 33961781, 35271311]; TASOR (IntAct/BioGRID) [PMID 26496610]; TERF2IP (BioGRID) [PMID 34079125]; TEX10 (IntAct/BioGRID) [PMID 26496610]; TFDP1 (IntAct/BioGRID) [PMID 26496610, 27705803]; THRAP3 (BioGRID) [PMID 20850016]; TMOD3 (IntAct/BioGRID) [PMID 20360068]; TMPO (IntAct/BioGRID) [PMID 26496610]; TOP1 (HPRD) [PMID 17158748]; TOP2A (IntAct/BioGRID) [PMID 26496610].
CBX1 interacts with TOP2B (IntAct/BioGRID) [PMID 26496610, 35271311]; TPD52 (BioGRID) [PMID 26496610]; TRIM24 (BioGRID/HPRD) [PMID 10562550, 35271311]; TRIM28 (IntAct/BioGRID/HPRD) [PMID 10330177, 10562550, 10938122, 11336697, 18590578, 21888893 and 9 more]; TRIM33 (IntAct) [PMID 20603019]; TRIM39 (BioGRID) [PMID 23077635]; TRIM67 (BioGRID) [PMID 36215168]; TUT4 (IntAct) [PMID 21888893]; UBQLN1 (BioGRID) [PMID 35271311]; UBQLN4 (IntAct/BioGRID) [PMID 26496610, 35271311]; UBTF (IntAct/BioGRID) [PMID 26496610]; UCHL1 (IntAct/BioGRID/HPRD) [PMID 16169070, 32814053]; UHRF1 (BioGRID) [PMID 36189882]; UPF3A (IntAct/BioGRID) [PMID 26496610]; USP17L2 (IntAct/BioGRID) [PMID 19615732]; VDAC1 (IntAct/BioGRID) [PMID 29128334]; VHL (BioGRID) [PMID 22234250]; VRK3 (IntAct/BioGRID) [PMID 26496610]; VTN (IntAct/BioGRID) [PMID 21988832]; WDR18 (BioGRID) [PMID 35271311]; WDR5 (IntAct/BioGRID) [PMID 24981860, 27705803]; WDR76 (IntAct/BioGRID) [PMID 26496610, 27248496, 31353912]; WDR77 (HPRD) [PMID 17158748]; WIZ (IntAct/BioGRID) [PMID 24981860, 26496610, 27705803, 35271311]; XRCC5 (HPRD) [PMID 17158748].
CBX1 interacts with XRCC6 (IntAct/BioGRID/HPRD) [PMID 17158748, 21888893, 35271311]; YAF2 (IntAct/BioGRID) [PMID 27705803]; YBX1 (IntAct/BioGRID) [PMID 26496610]; YY1 (IntAct/BioGRID) [PMID 35140242]; ZBED4 (IntAct) [PMID 21888893]; ZBTB2 (BioGRID) [PMID 33301849]; ZFP1 (BioGRID) [PMID 35271311]; ZMYM2 (IntAct/BioGRID) [PMID 26496610, 35271311]; ZMYM3 (IntAct/BioGRID) [PMID 24981860, 26496610, 35271311]; ZMYM4 (IntAct/BioGRID) [PMID 26496610, 27705803, 35271311]; ZNF280C (IntAct/BioGRID) [PMID 26496610, 27705803, 32296183, 35271311]; ZNF280D (IntAct/BioGRID) [PMID 20850016, 24981860, 27705803, 35271311]; ZNF292 (IntAct/BioGRID) [PMID 24981860, 27705803]; ZNF382 (BioGRID) [PMID 20682794]; ZNF445 (IntAct/BioGRID) [PMID 26496610]; ZNF462 (IntAct/BioGRID) [PMID 27705803]; ZNF512 (IntAct/BioGRID) [PMID 26496610]; ZNF518A (IntAct/BioGRID) [PMID 27705803]; ZNF518B (IntAct/BioGRID) [PMID 27705803]; ZNF581 (IntAct/BioGRID) [PMID 24981860, 27705803]; ZNF589 (BioGRID) [PMID 35271311]; ZNF644 (IntAct/BioGRID) [PMID 24981860, 26496610, 27705803, 35271311]; ZNF83 (BioGRID) [PMID 36129980]; ZRANB1 (BioGRID) [PMID 35944360]; ZSWIM9 (IntAct/BioGRID) [PMID 24981860, 27705803].